# TG(16:1(9Z)/14:0/20:5(5Z,8Z,11Z,14Z,17Z))

Organism: Homo sapiens
Source: Harmonizome dataset HMDB Metabolites of Enzymes
Set type: metabolite
Association: protein-metabolite associations by manual literature curation
Measurement: association by literature curation

Genes (34):
APOA1, APOA4, APOA5, APOB, APOC3, APOE, CD36, CEL, CES1, CETP, CPT1A, CPT1B, CPT2, DGAT1, DGAT2, LIPA, LIPC, LIPE, LIPF, LIPG, LPL, MGLL, MOGAT1, MOGAT2, MOGAT3,
MTTP, P4HB, PLB1, PNLIP, PNLIPRP1, PNLIPRP2, PNPLA3, PNPLA4, SLC27A1

Link: http://www.hmdb.ca/metabolites/HMDB48431
